negative regulation of ectodermal cell fate specification
Gallus gallus, Gene Ontology annotations

Any process that restricts, stops or prevents a cell from specifying into an ectoderm cell.

Identifier: GO:0042666
Synonyms: down regulation of ectodermal cell fate specification; down-regulation of ectodermal cell fate specification; downregulation of ectodermal cell fate specification; negative regulation of ectoderm cell fate specification; suppression of ectoderm cell fate; suppression of ectodermal cell fate
Parent terms: is a negative regulation of cell fate specification; is a regulation of ectodermal cell fate specification
Regulates: negatively regulates ectodermal cell fate specification
Aspect: biological process
Evidence codes: IEA electronic annotation

Genes annotated directly (1):
- FZD7 (frizzled class receptor 7): involved in, IEA
